Organism: Homo sapiens
Source: KEA3, STRING library
Content: functional partners from STRING

Associated proteins (719):
SFN, SLC2A10, POTEF, CHRNA3, PCP4, PLCB4, EEF2, ATIC, LPIN3, TTBK1, CALML4, ADCK5, TEN1-CDK3, ADCY9, CALM3, ACTC1, RAB18, PPP1R13L, DNAH7, CDC42BPA, TRIO, DPM2, PRKAB1, NPR3, DCLK1,
ACTBL2, EGLN3, HUNK, PPP6R1, HIPK3, MAPK3, USP4, ATP2A1, HSPA9, INSM1, GRIA3, STK40, HSF1, MPZ, RIOK1, RHBDL3, CHRNA2, PRKAR1A, CNOT1, KCNK1, AQP2, SRM, EGLN2, PRKAR2A, AK2,
CACNA2D1, ACTA2, PPP3R1, CETN2, CABP7, UEVLD, DAAM1, ACTR3B, FBXW11, OCM2, PPP1CC, CIB4, MYL10, EFHB, SLMAP, POTEG, SNAP29, POTEB2, GRIN2C, PPP2R5D, NPRL2, CALML6, PAK2, XXYLT1, PKMYT1,
ROCK1, DDX11, EFHD2, DAB2, UQCC1, PAK5, RUVBL1, CALN1, CCNT2, STRADA, PRKAR2B, AK9, DNAJC6, PRKCI, PELI1, DNAH9, HRAS, SERPING1, CAB39, SIAE, HK1, SLC2A8, GABRA4, GIT1, FMO3,
NPTXR, DNAJB13, CCNG2, HPCAL1, ACTR2, HK2, HTR3B, A1BG-AS1, CAMK1D, NPTX1, RIT2, PPP1CA, DNAH5, EIF3G, MTRR, MYL5, ZFYVE1, PRKAA2, SCN3B, SYN1, MIP, PRKAG3, COASY, PAPOLA, FOXP4,
DNAH11, DOC2B, CALML3, STX11, CTDSPL, DNAH2, ATP2B2, IFNAR1, KCNIP1, TSSK1B, ACTB, CALM1, CCNG1, WEE1, KCNAB2, TTC3, PHLPP1, ACTR1A, YWHAE, DYRK4, PLXDC2, SPEG, MLXIP, EIF4E1B, AK8,
DAPK2, CDKL2, DNAJA1, IRS1, POTEH, DVL1, TSSK2, GUCY1B1, DIS3L2, TMOD2, ARPC1A, DLG4, PPP2R5A, KCNIP4, PRMT5, TRIB3, REM1, CDK4, ACTR10, GNAT2, HK3, PPP2R5B, STK11, PHKA1, RHEB,
AQP6, AP3M2, LRRC4B, GGA2, GFRA4, MPRIP, NGEF, PRKAR1B, GNG4, PSMB4, SNRPN, ADCY10, ITPKC, CALB1, PAPOLG, ARHGEF11, GNAZ, CDC25B, ATP1A3, FBXL14, HKDC1, PPP6C, EFTUD2, MAPK13, TPM4,
MYL2, GNAO1, RAB10, ATG7, ATP2A3, SCARA5, CHP1, DNAH6, GUCA1B, ADCY7, TXNDC5, CHRNA9, MAPK6, CDC23, PLLP, KCNIP2, NUS1, MYL1, MYO9A, LEP, GPR34, TSSK4, CNBD2, CALY, NTHL1,
G0S2, TSC2, IP6K3, PPP2R2C, RASD1, VGF, RUVBL2, RASGRP2, GCH1, ZCRB1, PRKAG2, MELK, GUCA1C, CHAF1A, PRKAA1, ADIPOQ, PIM1, IP6K2, SEZ6L, GNAI2, NRGN, JDP2, POTEC, DYRK1A, PRKAG1,
SOS2, RALGPS1, LRGUK, SLC2A12, SLC38A1, SEC23A, POTEJ, YWHAZ, PFKFB4, CAMK1G, CHST8, UHMK1, VRK2, ZC3H12A, UCP2, RASGRP1, CSNK1D, CDK2, YWHAH, ACTL8, GUCY1A1, FBXL6, CLSTN1, ACTRT2, SCPEP1,
GNAI3, MYL7, YWHAB, HIPK1, CAMK2G, PLEKHG3, PPP2R5E, CDC25C, TPM1, PPM1L, CHP2, RGS11, ADCY4, CELA2B, NDOR1, POR, DYRK1B, CABP5, CHRNA4, CIB1, ATP2B1, ADCY5, DNAJC11, CHEK2, ACTR8,
MAPK7, MAP3K7, NUCB2, RNF123, GSK3B, STK33, FMN2, TSG101, CHN1, PAPLN, EFCAB11, ISOC2, IRAK3, DCLRE1C, PLCB3, DRC8, ACTG1, CPLX1, YES1, PASK, STRN, SPATA21, TOM1L2, DRC12, CETN1,
PPP1CB, RAB3IP, GNAT1, CHRNB2, BCL11A, ERCC1, CLXN, TNNC1, CD8B, PIP4K2C, IL16, DCC, CCNA2, SLC2A6, CSNK1E, USP32, ITSN1, RAB29, DIS3L, ACTR3C, PLEKHH1, AQP1, RRAS2, SYT3, ABCG4,
POTEM, GLIPR2, DAPK3, ACTL9, KCNH1, ADCY6, CAMKK2, CDC42BPB, IP6K1, VSNL1, PIM2, TPM2, GRID2IP, RASD2, RGS4, PNCK, MYLK3, CIB3, ITPKA, GNG2, CDK16, RASGRF1, SLC25A30, TFE3, EFCAB6,
CDK6, FHDC1, GRID2, ROS1, CDC25A, RCVRN, SOS1, EP300, AQP3, RPLP2, ADCY3, FASN, DNHD1, HELZ2, RASGRP3, SYT1, STRADB, NRDC, MYL3, MLXIPL, ACTG2, MTOR, ARHGEF10L, RAB21, GSR,
CHMP4C, DYNC1H1, RASGRF2, CCNB2, DYRK3, EIF2S3, FBXL3, HAVCR2, RAB3IL1, CAMKV, DAAM2, MYO7B, CDC42BPG, AMPH, CREB1, CCNB3, GUCY1A2, EPHB6, CIT, SLC25A14, CABP4, ACTRT1, DCLK2, PEX1, DIS3,
MRPL15, ANGEL2, CCNP, FBP2, PHLPP2, MAP2K1, DNAH1, GNB1L, GRIN1, IDE, SLC2A13, DCLRE1A, DNAH8, MYL11, MYL6B, STEAP4, MKRN3, ZNF579, EFCAB3, AQP8, ACTL7A, GNAT3, KRAS, DNAH17, SGK1,
DIRAS1, PAQR5, SBF2, FMN1, ZBTB25, BRINP1, HGS, ANKRD27, HIPK4, POTEI, RNF215, RNF166, CHRNA7, PLEKHH2, ARHGEF12, SEPTIN5, RASGRP4, TTBK2, CDK15, C15orf62, TBC1D9B, FXYD1, MITF, SCGN, TNNC2,
NCS1, DDB1, MAPK1, PPP1R12C, HSF4, PRKX, DYNC2H1, CHMP4A, RPS25, BRSK1, ADCY1, AQP7, NFATC2, WDFY3, MTHFR, ZWINT, GNAI1, SLC2A4, ACTR3, ETV6, RIOK3, SGIP1, YWHAG, HSPA12A, ELMOD1,
KLHL31, NOS3, MAPK14, PAK4, SCAND1, GABRA6, TESC, ELAC2, GNA12, CDK18, RASGEF1B, DDX6, GUCY2D, ITPKB, DHDDS, IPMK, CDK5R1, ATP2B3, CAMK2A, CHMP4B, WEE2, MYLK4, ITSN2, CDK1, PLS3,
RPTOR, TSSK6, DENR, GSK3A, ACTRT3, MAST1, SGSM2, ACSL3, C2CD3, DNAH10, CCNI, KCNQ2, FBXL19, EFCAB13, OBSCN, DCLRE1B, ATP2A2, FBXL16, EIF3M, FGR, GNA13, MAP1LC3A, EPHA5, GUCY2C, MYL4,
MYL12B, AIF1L, WDFY4, NFATC3, TRIB1, TSSK3, PVALB, ODC1, CDK17, DAPK1, TFAP2D, PAK1, ELMOD2, RETSAT, TPST1, DLX6, GRM2, RALGPS2, MAPK4, EEF2K, ARHGEF28, ACTL10, ZFYVE19, ATP2B4, CALML5,
CEP170, CHRNA6, EHBP1L1, MKKS, NSA2, OCM, RASL10A, ZNF366, PIM3, ATP2C1, PPME1, PPP2R5C, ADCY2, VPS36, EGLN1, PLCB1, ZC3H12B, AKT3, DNAH3, GCK, MYLK2, TBC1D9, CCNB1, ACTR1B, ACTL6B,
JADE2, SLC5A12, DNAH12, EFCAB9, NPR2, HIPK2, CCNO, MYL9, CIB2, AKAP9, RABEP1, PTCHD1, AKT1, DEDD, GABRD, AQP10, TWF2, NIM1K, CALB2, ACTA1, CCNI2, CDK14, TAF12, CABP1, POTEE,
SIRT1, ATG3, CAMK2N2, MYO9B, EFCAB7, MYL12A, IRAG1, DMPK, PIN1, GARRE1, AQP4, IRAK2, STK17A, ELMOD3, AQP9, HSF2, VRK3, BRSK2, APC2, ARHGEF10, CABP2, NRAS, ACTL6A, CETN3, LRRK2,
MAPK12, RASA3, WRNIP1, MRAS, ACTL7B, ABCC4, MYL6, TRIB2, RANGRF, RAPGEF1, PPP3R2, SEPTIN4, HPS3, INF2, HPCAL4, PDCD2L, MAPK11, TNNI3K, NOS2, PSKH1, ADIPOR2, SGSM1, NOS1, RAB5B, ITPR1,
NCALD, ATP2C2, BUB1B-PAK6, HPCA, DIRAS2, PER1, PRKAB2, RREB1, AIF1, CAMK2B, CAMK4, CAPS, NPR1, CAMK1, DCLK3, ZNF100, CAPSL, CEP72, GUCA1A, PDSS1, RNF8, TPM3, STK17B, PSKH2, YWHAQ,
POTED, MYO7A, PSTPIP1, CAPS2, AQP5, VRK1, CREBBP, CDK3, FMNL1, PAK3, DDX27, RRAD, ADCY8, ZBTB11, KCNIP3, CALM2, MAPK15, PRKCD, GUCY2F

Kinase: CAMKK1 (calcium/calmodulin dependent protein kinase kinase 1)
